# PMC6477797 F6

Organism: Homo sapiens
Source: Enrichr library PFOCR Pathways 2023
Set type: genes read from a pathway figure of a published paper
Resource: https://pfocr.wikipathways.org/

Genes (18):
BCR, CD40, EGF, EGFR, ELF4, F3, IKBKB, ITGA7, KRAS, MED12, MTOR, NPM1, NUTM1, PIK3R1, PPARA, PTEN, RHOH, TRAF3

Study: PMC6477797
